Relations of Homo sapiens CFTR in MSigDB transcription factor motif sets, through Pathway Commons

CFTR has its expression controlled by ATF3; FOXO4; PAX4.